Organism: Xenopus laevis
Source: Alliance of Genome Resources disease annotations
Evidence codes: IEA electronic annotation

Associated genes (2):
- unc13a.L (unc-13 homolog A L homeolog): implicated via orthology, IEA based on UNC13A (Hsa)
- unc13a.S (unc-13 homolog A S homeolog): implicated via orthology, IEA based on UNC13A (Hsa)

Disease: neurodevelopmental disorder with hypotonia, epilepsy, and absent speech
An autosomal recessive intellectual developmental disorder characterized by infantile hypotonia, profoundly impaired motor and cognitive development, absent speech, and early-onset seizures that has material basis in homozygous or compound heterozygous mutation in the UNC13A gene on chromosome 19p13.
Identifier: DOID:0061252
Parent terms: is a autosomal recessive intellectual developmental disorder
